# Sympathetic neuron - Lymph Node

Organism: Homo sapiens
Source: Enrichr library HuBMAP ASCTplusB augmented 2022
Set type: marker genes of a cell type
Resource: https://hubmapconsortium.github.io/ccf-asct-reporter/

Genes (102):
A4GALT, AIFM2, AKAP12, AMOTL1, AP1S1, APBB2, ARHGAP23, BCL9, CAVIN3, CBX2, CDC25A, CDC45, CDCA5, CDH24, CLPTM1, CLSTN3, CLUH, COL9A2, CORO6, CRMP1, CTTN, CUEDC1, DOK4, DSCC1, ECM1,
ERF, ERICH5, FBXL19, FSCN1, GPC1, GPR153, GPRIN1, GPX3, H1-0, IGSF3, IRF2BP1, ITPRIPL2, KIAA1217, KIF4A, KIF7, KIFC1, KLC2, KRT8P12, LHFPL6, LRRC20, MAP6, MAST2, ME3, MELTF, MEST,
MRC2, MTA2, NACC1, NAT14, NCAM1, NELFB, NET1, NINL, NRSN2, NT5DC2, NUAK1, PALD1, PALLD, PAQR4, PARD3, PEX5, POC1A, PPP1R26, PROB1, PTMS, RECQL4, RIMS3, RMI2, RPP25, RTN2,
SCAMP5, SCRIB, SEPTIN8, SERP2, SERPINE2, SERTAD4, SH3BP5L, SLC12A4, SLC6A9, SMAD1, SMTN, SPINDOC, SPRED2, TEAD1, TEDC2, TELO2, TJP2, TMCC2, TMEM201, TNFRSF11B, TSPAN12, TTYH3, UCHL1, VANGL1, ZNF185,
ZNF768, ZSWIM9
